# Seizures, Febrile

Organism: Homo sapiens
Source: Enrichr library PhenGenI Association 2021
Set type: genes mapped to variants associated with a trait
Resource: https://www.ncbi.nlm.nih.gov/gap/phegeni

Genes (18):
ANO3 AGBL1-AS1 HCG26 IFI44L CSNK2B LOC101929680 GPANK1 HCP5 SCN2A RPL36AP40 CD34 MIR29B2 LINC00615 CD46 LINC00052 MRPL2P1 SCN1A CAPN2
